mitochondrial unfolded protein response
Saccharomyces cerevisiae S288C, Gene Ontology annotations

The series of molecular signals generated as a consequence of the presence of unfolded proteins in the mitochondrial matrix; results in transcriptional upregulation of nuclear genes encoding mitochondrial stress proteins.

Identifier: GO:0034514
Synonyms: mtUPR
Parent terms: is a cellular response to unfolded protein
Aspect: biological process
Evidence codes: IBA biological aspect of ancestor; IMP mutant phenotype

Genes annotated directly (2):
- TCM62 (Tcm62p): involved in, IBA
- HSP60 (chaperone ATPase HSP60): involved in, IBA

Complexes and other annotated entities (1):
- Ire1 serine/threonine-protein kinase/endoribonuclease complex: involved in, IMP (has input HAC1) PMID:35294718
